# GW800172X

Organism: Homo sapiens
Source: Probes & Drugs

Targets (10):
- BMPR2 (bone morphogenetic protein receptor type 2): inhibitor; biochemical pActivity 5.82
- DCTPP1 (dCTP pyrophosphatase 1): inhibitor; biochemical pActivity 5.91
- IRAK3 (interleukin 1 receptor associated kinase 3): inhibitor; biochemical pActivity 5.98
- IRAK4 (interleukin 1 receptor associated kinase 4): inhibitor; biochemical pActivity 5.68
- MAPK14 (mitogen-activated protein kinase 14): inhibitor; biochemical pActivity 5.87
- MAPKAPK2 (MAPK activated protein kinase 2): inhibitor; biochemical pActivity 5.76
- PIK3CD (phosphatidylinositol-4,5-bisphosphate 3-kinase catalytic subunit delta): inhibitor; biochemical pActivity 6.97
- PIM2 (Pim-2 proto-oncogene, serine/threonine kinase): inhibitor; biochemical pActivity 5.73
- STK16 (serine/threonine kinase 16): inhibitor; biochemical pActivity 5.84
- TESK1 (testis associated actin remodelling kinase 1): inhibitor; biochemical pActivity 5.72
